Favorable prognostic genes in Kidney Renal Clear Cell Carcinoma (validation) (part 3 of 3)
Homo sapiens, Human Protein Atlas

Genes, continued:
- ETS1: (validated, p 2.44e-4)
- VAMP2: (validated, p 2.06e-4)
- BCL10: (validated, p 8.72e-4)
- TPT1: (validated, p 5.98e-5)
- LLGL2: (validated, p 4.01e-5)
- SMG6: (validated, p 7.78e-4)
- MTCH1: (validated, p 2.38e-4)
- RBFOX2: (potential, p 9.30e-5)
- ZBED6: (validated, p 6.84e-4)
- ZNF19 (zinc finger protein 19): (potential, p 6.98e-4)
- ZNF827 (zinc finger protein 827): (validated, p 7.43e-4)
- PAN2: (validated, p 6.54e-4)
- PNRC1: (validated, p 5.16e-6)
- WDR31: (validated, p 2.28e-6)
- DOP1A: (validated, p 6.40e-5)
- HERC2: (validated, p 1.79e-4)
- MPRIP: (potential, p 5.56e-5)
- ST8SIA5: (potential, p 6.59e-4)
- TBCK: (validated, p 2.18e-4)
- PTPRM: (validated, p 3.76e-5)
- MTSS1: (validated, p 4.72e-4)
- KDF1: (validated, p 3.48e-10)
- FLT4: (validated, p 8.45e-5)
- ATP8B1: (validated, p 7.06e-6)
- CBL: (validated, p 7.67e-4)
- TSHZ1: (validated, p 1.50e-5)
- TRIM10: (validated, p 1.28e-4)
- TEF: (validated, p 8.35e-4)
- ANO1: (potential, p 2.19e-4)
- MTHFR: (validated, p 7.09e-6)
- DKK3: (validated, p 3.37e-4)
- RIPK1: (validated, p 8.86e-4)
- ALAD: (validated, p 2.67e-4)
- CXXC1: (potential, p 2.95e-4)
- ZNF583: (validated, p 2.76e-5)
- ALPL: (validated, p 5.51e-5)
- SYDE2: (validated, p 8.90e-4)
- ZNF280D: (validated, p 6.42e-4)
- ZNF471: (potential, p 2.20e-6)
- GPRC5B: (validated, p 8.25e-4)
- ATP13A4: (potential, p 1.06e-4)
- DACH1: (validated, p 6.01e-4)
- ZNF550: (potential, p 9.85e-4)
- MFN2: (validated, p 2.81e-4)
- SLCO2A1: (validated, p 1.94e-4)
- SHANK3: (potential, p 9.66e-4)
- UBR1: (potential, p 1.32e-4)
- TMOD3 (tropomodulin 3): (validated, p 1.41e-4)
- UTRN: (validated, p 5.33e-5)
- ZSCAN18: (validated, p 1.08e-7)
- SEMA3G: (validated, p 7.13e-5)
- DMRTA1: (validated, p 2.87e-5)
- SMIM12: (validated, p 8.03e-4)
- ST8SIA6: (potential, p 7.11e-4)
- SHROOM4: (validated, p 4.22e-4)
- PLRG1: (validated, p 1.62e-4)
- AMMECR1L: (validated, p 3.67e-4)
- ANK3: (validated, p 4.15e-4)
- ALPK3: (validated, p 6.73e-6)
- NCKIPSD: (validated, p 4.23e-4)
- TM4SF1 (transmembrane 4 L six family member 1): (potential, p 7.80e-4)
- ZNF429: (validated, p 1.39e-4)
- PHF3: (validated, p 7.43e-6)
- RUNX1T1: (validated, p 4.43e-5)
- ZNF326: (potential, p 6.68e-4)
- ABHD2: (validated, p 3.89e-4)
- HOXC10: (validated, p 2.40e-6)
- NRIP2: (validated, p 1.32e-4)
- KIF27: (potential, p 3.63e-5)
- AMOTL1: (validated, p 2.52e-4)
- RHOB: (validated, p 3.53e-6)
- ZNF175: (validated, p 5.29e-4)
- SIK3: (validated, p 3.98e-4)
- KLHL24: (validated, p 4.70e-5)
- SARS1: (validated, p 6.78e-5)
- FOXO3B: (potential, p 1.13e-4)
- MED9: (validated, p 3.59e-4)
- THAP9: (validated, p 1.43e-4)
- MAP2: (validated, p 3.23e-4)
- PGAP4: (validated, p 9.64e-4)
- EFCAB6: (validated, p 1.06e-5)
- KPNA5: (potential, p 1.07e-4)
- CLEC14A: (validated, p 2.46e-4)
- KLHDC2: (validated, p 3.84e-4)
- KDM7A: (validated, p 1.51e-4)
- FOXO1: (validated, p 8.60e-4)
- UACA: (potential, p 1.07e-4)
- PLCD1 (phospholipase C delta 1): (validated, p 9.75e-4)
- USP53: (validated, p 1.98e-4)
- SH3GLB1: (validated, p 3.70e-5)
- BKGD: (validated, p 5.59e-4)
- TRMT9B: (validated, p 1.80e-4)
- KBTBD3: (validated, p 4.78e-4)
- MYCT1: (validated, p 1.23e-4)
- CLOCK: (validated, p 7.45e-5)
- TPRG1L: (validated, p 1.51e-5)
- SLC35A1 (solute carrier family 35 member A1): (potential, p 7.43e-4)
- GUCY1A1: (validated, p 4.13e-6)
- PAXBP1: (potential, p 5.96e-5)
- USP11: (validated, p 1.04e-4)
- ZNF407: (validated, p 2.03e-4)
- KAT7: (validated, p 4.01e-5)
- ACVR2A: (validated, p 9.12e-6)
- ENG: (validated, p 7.87e-5)
- DOCK6: (validated, p 4.50e-4)
- PIAS2: (potential, p 9.48e-4)
- PLEKHG3: (validated, p 1.69e-4)
- GSTA4: (validated, p 5.05e-5)
- DYNC1I2: (validated, p 5.76e-5)
- SPTY2D1: (validated, p 3.09e-4)
- MPV17L (MPV17 mitochondrial inner membrane protein like): (validated, p 2.96e-6)
- HIP1: (validated, p 6.80e-4)
- NHEJ1: (validated, p 2.42e-4)
- ZNF677: (validated, p 3.59e-5)
- CDKL1: (validated, p 7.05e-5)
- ZNF552: (potential, p 8.14e-5)
- TJP1: (validated, p 3.00e-4)
- GPD1L (glycerol-3-phosphate dehydrogenase 1 like): (validated, p 1.08e-4)
- TMEM38B: (validated, p 2.82e-4)
- RBM4: (validated, p 5.25e-4)
- ASTN2: (validated, p 3.47e-7)
- ITPRID2: (validated, p 8.40e-4)
- ZBTB5: (validated, p 1.22e-4)
- SGSM1: (validated, p 6.33e-5)
- KDSR: (validated, p 1.35e-5)
- STK32B: (validated, p 1.53e-4)
- ADGRA2: (potential, p 9.02e-4)
- IFT122: (validated, p 6.15e-4)
- TMEM14C: (validated, p 7.76e-4)
- MEGF9: (validated, p 5.62e-5)
- ENSG00000288520: (potential, p 2.24e-4)
- SKI: (validated, p 6.90e-4)
- HDAC11: (validated, p 1.50e-4)
- THBS1: (validated, p 2.49e-4)
- MTMR11: (validated, p 9.02e-5)
- TMTC2: (validated, p 2.41e-4)
- GJB1: (validated, p 1.87e-4)
- EDN1: (validated, p 1.95e-5)
- LARP7: (validated, p 6.01e-4)
- PDZK1: (validated, p 8.22e-4)
- SMC5: (validated, p 1.10e-4)
- FBXO3: (validated, p 6.30e-4)
- SNX25: (validated, p 2.45e-5)
- MYO6: (validated, p 7.91e-4)
- PTGR3: (validated, p 7.88e-5)
- POLR1E: (validated, p 6.09e-5)
- ZNF616: (potential, p 2.18e-4)
- IK: (validated, p 9.27e-6)
- DYM: (validated, p 3.11e-4)
- ST6GALNAC6: (validated, p 4.36e-4)
- DDB2: (validated, p 1.22e-4)
- HIPK3 (homeodomain interacting protein kinase 3): (validated, p 7.21e-5)
- NUDT3: (validated, p 1.80e-4)
- FOXO4: (validated, p 2.70e-5)
- WWP1: (validated, p 5.51e-4)
- EFHC2: (potential, p 2.64e-4)
- DPH6: (validated, p 4.48e-4)
- ARHGAP24: (validated, p 2.64e-4)
- TINAG: (validated, p 9.39e-5)
- RERGL: (validated, p 2.94e-6)
- BCLAF3: (validated, p 1.53e-4)
- LAMTOR5: (validated, p 2.07e-5)
- SEMA6A: (validated, p 2.00e-4)
- ZFP37: (validated, p 2.73e-4)
- CDK19: (validated, p 3.52e-5)
- MFAP3L: (validated, p 1.37e-4)
- SETBP1: (validated, p 1.78e-7)
- KLF4 (KLF transcription factor 4): (validated, p 1.13e-4)
- NCOA5: (validated, p 3.11e-4)
- TUBD1: (potential, p 2.50e-4)
- UBN2: (potential, p 2.78e-4)
- USP27X (ubiquitin specific peptidase 27 X-linked): (validated, p 4.03e-4)
- KCNJ15: (validated, p 2.35e-4)
- PGAP1: (validated, p 1.16e-4)
- SLC27A2 (solute carrier family 27 member 2): (validated, p 7.62e-5)
- TAF3: (validated, p 9.86e-4)
- DSP: (validated, p 9.83e-4)
- NUDCD3: (validated, p 2.66e-4)
- TRIM33: (validated, p 7.51e-4)
- ZNF256: (validated, p 5.33e-4)
- ZBTB21: (validated, p 3.53e-4)
- ADAMTSL2: (potential, p 3.28e-5)
- MOB2: (validated, p 2.63e-5)
- MTMR10 (myotubularin related protein 10): (validated, p 2.66e-5)
- FAM110D: (validated, p 9.00e-4)
- SFRP1 (secreted frizzled related protein 1): (potential, p 2.03e-4)
- CLEC3B: (validated, p 4.56e-4)
- RIT1: (validated, p 4.45e-4)
- DET1: (validated, p 3.60e-4)
- LETMD1: (validated, p 2.84e-4)
- BRD8: (validated, p 2.88e-4)
- TRIP4: (validated, p 3.68e-4)
- SAFB2: (validated, p 7.59e-5)
- USP38: (validated, p 2.43e-4)
- RPL21 (ribosomal protein L21): (potential, p 9.17e-6)
- SERINC5 (serine incorporator 5): (validated, p 4.77e-4)
- AGAP1: (validated, p 3.57e-4)
- STAM2: (validated, p 2.98e-4)
- CEP104: (validated, p 7.86e-4)
- RAPGEF2: (validated, p 2.48e-6)
- CSPG4: (validated, p 4.69e-4)
- PRELID2: (validated, p 2.82e-4)
- WARS2: (validated, p 9.26e-6)
- BSPRY: (validated, p 1.55e-4)
- KCTD9: (validated, p 7.99e-4)
- KCNN3: (validated, p 7.85e-6)
- RORC: (validated, p 1.11e-4)
- MFHAS1: (validated, p 5.47e-4)
- RASD1: (potential, p 9.12e-6)
- UBN1: (validated, p 8.63e-4)
- FYN: (validated, p 3.70e-5)
- TPCN2: (validated, p 6.75e-4)
- UBR2: (validated, p 2.35e-4)
- TRMO: (validated, p 2.75e-5)
- PDSS2: (validated, p 6.76e-5)
- ARHGEF15: (validated, p 1.72e-4)
- TCP11L2: (validated, p 8.39e-4)
- ADCY6: (validated, p 2.64e-4)
- PI4KA (phosphatidylinositol 4-kinase alpha): (validated, p 3.63e-4)
- KANK3: (validated, p 1.09e-4)
- CNNM3: (validated, p 3.55e-7)
- TMEM233: (validated, p 1.32e-6)
- STOM: (validated, p 8.29e-5)
- ARHGEF12: (validated, p 5.97e-5)
- AGTR1: (validated, p 3.45e-4)
- DDI2: (validated, p 8.68e-6)
- RNASE4: (validated, p 1.59e-4)
- RBM23: (validated, p 2.42e-5)
- GPER1: (validated, p 3.44e-4)
- ITCH: (validated, p 8.48e-4)
- CRTC3: (validated, p 5.75e-4)
- MAML2: (validated, p 5.11e-5)
- SYNE2: (potential, p 1.11e-4)
- ADSS1: (potential, p 6.03e-4)
- RASGRP1: (validated, p 1.54e-4)
- HNRNPM: (validated, p 8.56e-4)
- MYL3: (validated, p 5.22e-5)
- TSPAN12: (validated, p 1.91e-4)
- MRFAP1L1: (validated, p 5.14e-5)
- CLYBL: (validated, p 5.60e-4)
- TAPT1: (validated, p 2.10e-6)
- MAP7: (validated, p 4.68e-6)
- RELL1: (potential, p 6.82e-6)
- SSPN (sarcospan): (validated, p 4.98e-6)
- SPTAN1: (validated, p 1.32e-4)
- SPTLC3: (validated, p 1.86e-4)
- IDNK: (validated, p 6.60e-4)
- PUM1: (validated, p 2.77e-4)
- FLRT3: (validated, p 4.93e-4)
- EXO5: (validated, p 8.64e-4)
- PDZRN3 (PDZ domain containing ring finger 3): (validated, p 6.79e-4)
- TOX2: (potential, p 1.93e-4)
- PRDM10: (validated, p 1.69e-4)
- NMNAT3: (potential, p 1.67e-4)
- SESN1: (validated, p 6.15e-4)
- FOSB: (validated, p 1.07e-7)
- CASQ2: (validated, p 3.14e-7)
- GSN: (validated, p 1.85e-5)
- EIF3D: (validated, p 2.33e-4)
- NAPSA: (validated, p 1.57e-4)
- NOP53: (potential, p 4.94e-5)
- SERPINI1: (validated, p 1.76e-4)
- LUZP1: (validated, p 5.65e-5)
- NATD1: (validated, p 6.35e-4)
- DENND1A (DENN domain containing 1A): (validated, p 5.42e-5)
- PLEKHA2: (validated, p 6.68e-5)
- TRIM56: (potential, p 7.28e-6)
- IRF6 (interferon regulatory factor 6): (validated, p 2.79e-5)
- SMTN: (validated, p 2.93e-5)
- ASH1L: (validated, p 4.15e-4)
- RBM39: (validated, p 1.91e-4)
- MYEF2: (validated, p 2.22e-5)
- TIE1: (validated, p 3.50e-5)
- NECAB1: (potential, p 9.16e-4)
- ALDH5A1: (validated, p 9.16e-5)
- CCDC85A: (validated, p 4.02e-4)
- ZNF862: (potential, p 5.08e-4)
- ZNF543: (validated, p 1.33e-4)
- AHCYL1: (validated, p 1.05e-4)
- PLLP: (validated, p 1.99e-4)
- REG1A: (potential, p 8.41e-4)
- PDE3A: (potential, p 4.05e-4)
- TSPYL1: (validated, p 8.23e-6)
- NTS: (potential, p 9.84e-4)
- AVPR1B: (validated, p 1.88e-4)
- PGGT1B: (validated, p 2.47e-4)
- RHOU: (validated, p 2.17e-4)
- GJA5: (validated, p 4.61e-5)
- KCNAB1: (validated, p 4.39e-5)
- FAM241A (family with sequence similarity 241 member A): (potential, p 6.78e-4)
- RSL24D1: (validated, p 3.20e-4)
- ZNF772: (validated, p 2.29e-4)
- MOB3B: (validated, p 2.86e-4)
- INO80C: (validated, p 2.44e-4)
- PRDX2: (validated, p 6.45e-4)
- RHOBTB2: (validated, p 5.56e-4)
- SYNGR1: (potential, p 2.55e-5)
- ZNF134: (validated, p 2.79e-5)
- SH3TC1: (validated, p 8.72e-4)
- PATJ: (validated, p 2.34e-4)
- SLCO3A1: (validated, p 7.02e-4)
- FCER1A: (validated, p 5.63e-6)
- SELP: (validated, p 7.30e-5)
- BRAF: (validated, p 2.24e-4)
- MAF: (validated, p 9.02e-4)
- MIA2: (validated, p 2.03e-4)
- PCDH17: (validated, p 7.60e-4)
- PRICKLE4: (potential, p 1.41e-4)
- SYNJ2BP: (validated, p 3.04e-5)
- STXBP1: (validated, p 1.72e-4)
- TMT1A: (validated, p 2.85e-5)
- ZNF879: (validated, p 1.62e-4)
- CDC14A (cell division cycle 14A): (validated, p 3.75e-4)
- PKP4: (validated, p 2.74e-4)
- EMX2: (validated, p 1.73e-5)
- SHPK (sedoheptulokinase): (validated, p 8.51e-4)
- POLR3C: (validated, p 4.44e-4)
- SARAF: (validated, p 3.82e-5)
- BDH2 (3-hydroxybutyrate dehydrogenase 2): (validated, p 6.26e-6)
- SIRT5 (sirtuin 5): (validated, p 2.84e-5)
- SSTR2: (potential, p 4.22e-7)
- KLHDC1: (potential, p 1.37e-4)
- DENND4C: (validated, p 2.87e-4)
- SLC38A11 (solute carrier family 38 member 11): (validated, p 4.51e-4)
- NR3C2: (validated, p 6.82e-5)
- DLL4: (validated, p 5.11e-4)
- AHCYL2 (adenosylhomocysteinase like 2): (validated, p 5.64e-4)
- PTGER3 (prostaglandin E receptor 3): (validated, p 4.01e-4)
- CHADL: (validated, p 2.38e-4)
- ZNF549: (validated, p 1.33e-4)
- TBXA2R: (validated, p 9.61e-6)
- DMAC1: (validated, p 9.33e-4)
- ZNF563: (validated, p 7.65e-4)
- OVOL1: (validated, p 1.53e-4)
- C1orf115: (validated, p 1.95e-5)
- KITLG: (validated, p 7.13e-4)
- ABCG2: (validated, p 5.94e-5)
- LXN: (validated, p 3.37e-5)
- HTT: (validated, p 9.34e-4)
- COL4A4: (validated, p 5.20e-4)
- TNRC6B: (validated, p 3.62e-5)
- INTS14 (integrator complex subunit 14): (validated, p 1.75e-4)
- COPS4 (COP9 signalosome subunit 4): (validated, p 9.64e-6)
- DRG1: (validated, p 7.38e-4)
- TRIM13: (validated, p 1.09e-4)
- CALCOCO1: (validated, p 8.43e-5)
- LRP4: (validated, p 3.75e-4)
- SMAD4: (validated, p 9.35e-5)
- ARHGAP6: (validated, p 8.86e-4)
- MTURN: (validated, p 1.44e-4)
- PHACTR2: (validated, p 1.29e-4)
- MRPS18C: (validated, p 1.51e-4)
- TLL1: (validated, p 2.37e-7)
- GAN: (potential, p 2.81e-4)
- ZNF540: (validated, p 2.43e-5)
- FAM135A: (validated, p 7.37e-4)
- FRMD4B (FERM domain containing 4B): (validated, p 8.87e-4)
- KCNK3: (potential, p 8.89e-4)
- GABARAPL1: (validated, p 7.86e-5)
- PDE9A: (validated, p 8.31e-6)
- PLCL1: (validated, p 2.95e-4)
- NRDE2: (potential, p 1.93e-4)
- ZIK1: (validated, p 6.34e-4)
- OARD1 (O-acyl-ADP-ribose deacylase 1): (validated, p 2.96e-6)
- UFSP2: (validated, p 8.81e-5)
- ZNF841: (potential, p 5.61e-4)
- KLHL32: (validated, p 1.61e-4)
- ARIH1: (validated, p 3.87e-4)
- NBPF20: (potential, p 1.81e-4)
- RNF111: (validated, p 5.63e-5)
- MACC1: (validated, p 2.52e-5)
- GFOD1: (validated, p 2.48e-4)
- PRODH: (potential, p 1.20e-4)
- BOD1L1 (biorientation of chromosomes in cell division 1 like 1): (validated, p 3.51e-4)
- MAT2B: (validated, p 6.38e-4)
- NTRK2: (potential, p 1.81e-4)
- CTDSP1: (validated, p 7.75e-4)
- KIF9 (kinesin family member 9): (validated, p 1.28e-4)
- STARD9: (potential, p 4.96e-5)
- JAG1: (validated, p 6.60e-4)
- ST13: (validated, p 2.62e-5)
- MIMS1: (validated, p 7.63e-5)
- ARHGEF37: (validated, p 6.28e-6)
- TSPAN5: (validated, p 6.66e-4)
- ITM2B: (validated, p 1.77e-4)
- TLR3: (validated, p 1.77e-4)
- CTDSPL: (validated, p 8.90e-7)
- RNASE1: (validated, p 1.02e-4)
- CYP4A22: (validated, p 8.16e-6)
- CDKN2B: (validated, p 2.84e-4)
- REV1: (validated, p 7.12e-4)
- SLC22A12: (validated, p 6.02e-4)
- AVPR1A: (validated, p 8.06e-5)
- FBXO9: (validated, p 5.60e-4)
- GIGYF2 (GRB10 interacting GYF protein 2): (validated, p 4.95e-4)
- HERC6: (validated, p 6.85e-4)
- TMBIM1: (validated, p 9.38e-4)
- ZFYVE1: (validated, p 2.80e-4)
- DIAPH1: (validated, p 7.10e-4)
- UNC119B (unc-119 lipid binding chaperone B): (validated, p 1.86e-4)
- NFIB: (validated, p 7.44e-5)
- RGS16: (potential, p 5.71e-4)
- ZNF416: (validated, p 3.19e-5)
- LPL: (validated, p 5.95e-5)
- ELAPOR2: (potential, p 2.38e-4)
- MUC20: (validated, p 9.04e-4)
- PAFAH2: (validated, p 5.35e-5)
- RIN2: (validated, p 1.51e-4)
- EFNA1: (validated, p 5.02e-7)
- SLC45A4: (validated, p 4.78e-4)
- NAB1 (NGFI-A binding protein 1): (potential, p 3.40e-5)
- SMC3: (validated, p 6.27e-4)
- AASDH: (validated, p 2.99e-4)
- MNS1: (potential, p 7.12e-4)
- AUH: (validated, p 5.63e-5)
- PDGFB: (validated, p 3.72e-5)
- BLTP1: (validated, p 2.32e-5)
- MSX1 (msh homeobox 1): (potential, p 3.38e-4)
- MKNK2: (potential, p 6.79e-4)
- KIF1C (kinesin family member 1C): (validated, p 2.59e-4)
- SOWAHB: (validated, p 8.18e-5)
- GPIHBP1 (glycosylphosphatidylinositol anchored high density lipoprotein binding protein 1): (validated, p 6.70e-4)
- KIF3B: (validated, p 1.58e-4)
- SLC51A: (validated, p 3.56e-4)
- FAM13B: (validated, p 9.73e-4)
- RASEF: (validated, p 9.58e-5)
- INSIG2: (validated, p 6.65e-6)
- PDK2: (validated, p 7.17e-5)
- EPC1: (validated, p 2.98e-4)
- SIN3A (SIN3 transcription regulator family member A): (validated, p 8.33e-5)
- SH3RF1: (validated, p 2.03e-5)
- JUP: (validated, p 3.75e-4)
- PLAC9: (potential, p 1.97e-4)
- SCAPER: (validated, p 3.58e-4)
- ATXN1L: (validated, p 1.89e-4)
- TANC1: (validated, p 6.92e-4)
- TBX2: (potential, p 2.83e-4)
- TSPAN18 (tetraspanin 18): (validated, p 1.27e-4)
- MEF2C: (validated, p 1.26e-4)
- PHC3: (validated, p 4.60e-5)
- SPEN: (validated, p 6.06e-6)
- ZDHHC4: (validated, p 6.00e-4)
- NOTCH1: (validated, p 4.90e-4)
- FIP1L1: (validated, p 5.85e-4)
- TP53INP1: (potential, p 1.13e-4)
- RGP1: (validated, p 6.16e-4)
- SH3BP4: (validated, p 2.05e-4)
- HSDL2: (validated, p 7.39e-4)
- RAMP2: (validated, p 1.07e-5)
- OTUD1: (validated, p 1.89e-4)
- PRDM1: (potential, p 6.30e-5)
- TRAPPC2: (validated, p 6.74e-4)
- IGFBP5: (potential, p 9.90e-4)
- PIAS1: (validated, p 1.16e-4)
- CCDC149: (validated, p 4.44e-4)
- ZNF510: (validated, p 1.57e-4)
- SERINC1: (validated, p 1.26e-4)
- NES (nestin): (validated, p 7.83e-4)
- PLVAP: (validated, p 1.84e-5)
- NCKAP1 (NCK associated protein 1): (validated, p 6.09e-4)
- SLC44A2: (validated, p 1.84e-7)
- ROBO4: (validated, p 1.28e-4)
- ALDOB: (validated, p 5.64e-7)
- ZNF420: (validated, p 1.33e-4)
- UBE3D: (validated, p 1.66e-4)
- GOLIM4: (validated, p 1.43e-4)
- COPS2: (validated, p 4.81e-5)
- ATG4A: (validated, p 3.87e-4)
- NHERF2 (NHERF family PDZ scaffold protein 2): (validated, p 2.67e-5)
- EIF4EBP2: (validated, p 3.76e-8)
- SPIN1: (validated, p 2.78e-5)
- MTERF4: (validated, p 2.41e-4)
- CREBRF: (validated, p 2.19e-5)
- FHL5: (validated, p 1.64e-5)
- RPF1: (validated, p 5.63e-5)
- CDC50A: (validated, p 8.06e-4)
- ENTPD1: (validated, p 3.51e-4)
- ACSS3: (validated, p 2.87e-6)
- SPAG9: (validated, p 1.46e-4)
- ZNF362: (potential, p 5.85e-4)
- SLC28A1: (validated, p 4.28e-4)
- MRPS18B: (validated, p 2.80e-5)
- PCBP2: (validated, p 6.63e-5)
- DHX16 (DEAH-box helicase 16): (validated, p 8.56e-4)
- DOK6: (validated, p 8.19e-4)
- FAAH2: (validated, p 7.23e-5)
- TARS3: (validated, p 5.06e-4)
- ATXN1: (validated, p 1.01e-4)
- TBX3: (validated, p 8.84e-4)
- PATZ1: (validated, p 5.25e-4)
- PLCL2: (validated, p 5.31e-5)
- USP33: (potential, p 4.68e-4)
- USP2 (ubiquitin specific peptidase 2): (validated, p 2.13e-5)
- ZNF671 (zinc finger protein 671): (validated, p 1.73e-4)
- TRIL: (validated, p 5.27e-4)
- HES1: (potential, p 7.74e-4)
- RGS12: (validated, p 7.97e-4)
- ADIRF: (validated, p 3.10e-5)
- AARSD1: (validated, p 3.28e-5)
- CA2: (validated, p 4.11e-4)
- RPA2: (validated, p 6.54e-4)
- THRB: (validated, p 5.86e-4)
- DDX17: (potential, p 4.05e-4)
- METTL14: (validated, p 8.70e-5)
- ENSG00000259171: (validated, p 3.78e-4)
- AOPEP: (validated, p 3.28e-5)
- ZFAND1: (validated, p 3.64e-4)
- IVNS1ABP: (validated, p 5.65e-6)
- METTL27: (validated, p 4.36e-5)
- ZSWIM9: (validated, p 4.05e-4)
- OTUD7B: (validated, p 1.96e-4)
- ZCCHC14: (validated, p 4.70e-4)
- RASGRF2: (validated, p 2.03e-4)
- VPS8: (validated, p 7.88e-4)
- NTN4: (validated, p 9.79e-4)
- SLC3A1: (validated, p 1.68e-5)
- ZNF235: (validated, p 1.28e-5)
- TOM1L2: (validated, p 3.77e-4)
- TDRD3 (tudor domain containing 3): (validated, p 4.95e-5)
- SLC22A4 (solute carrier family 22 member 4): (validated, p 1.41e-5)
- SLTM: (validated, p 4.09e-5)
- SNRK: (validated, p 8.40e-5)
- EID1: (validated, p 4.22e-4)
- MARF1: (validated, p 1.39e-4)
- PPFIBP1: (validated, p 3.78e-4)
- HOXD1: (validated, p 1.63e-4)
- NECAP1: (validated, p 4.33e-4)
- MT-ND6: (potential, p 1.32e-4)
- ZNF202: (potential, p 7.60e-4)
- AFG2A: (potential, p 5.80e-4)
- ZNF557: (potential, p 2.43e-4)
- GAPVD1: (validated, p 1.32e-4)
- ZC3H13: (validated, p 1.64e-5)
- LDB2: (validated, p 4.48e-4)
- DAB2IP: (validated, p 4.53e-4)
- ZNF711: (potential, p 2.61e-4)
- ZNF26: (potential, p 7.52e-4)
- KMT2E: (validated, p 5.22e-4)
- PGRMC2: (validated, p 6.67e-4)
- FAM8A1 (family with sequence similarity 8 member A1): (validated, p 4.32e-5)
- CREBL2: (validated, p 5.27e-4)
- CHTF8: (validated, p 8.28e-6)
- TMEM192: (validated, p 8.41e-4)
- SNED1: (validated, p 1.19e-4)
- RASIP1: (validated, p 1.03e-4)
- EIF1B: (validated, p 2.39e-4)
- RETREG2: (validated, p 6.61e-6)
- ESR1: (potential, p 3.01e-4)
- UBE2K: (validated, p 4.60e-5)
- POLR1F: (validated, p 1.23e-4)
- MBD1 (methyl-CpG binding domain protein 1): (validated, p 9.49e-4)
- BRF2: (potential, p 3.89e-4)
- CPA3: (validated, p 2.92e-4)
- SMAD5: (validated, p 2.34e-4)
- TBPL1: (validated, p 6.82e-4)
- ZNF75A: (potential, p 3.48e-4)
- UBR7: (validated, p 4.73e-4)
- AUTS2: (validated, p 8.25e-5)
- ESPN: (validated, p 6.16e-5)
- ZNF484: (validated, p 1.07e-4)
- GBP4: (validated, p 2.87e-4)
- COX4I2: (potential, p 3.83e-6)
- CHD6: (validated, p 3.78e-5)
- CNPPD1: (validated, p 7.06e-6)
- FHIP1A: (validated, p 6.20e-7)
- BORCS7: (validated, p 5.21e-5)
- ZNF439: (potential, p 5.94e-4)
- PPM1D: (validated, p 5.04e-4)
- GAREM1 (GRB2 associated regulator of MAPK1 subtype 1): (validated, p 3.43e-5)
- SNIP1: (validated, p 2.34e-4)
- TRIP11: (validated, p 8.11e-4)
- ZNF331: (validated, p 4.21e-4)
- PURA: (validated, p 5.26e-5)
- KIAA1958: (validated, p 3.59e-5)
- LDB3: (potential, p 2.49e-5)
- SH3BGRL2: (validated, p 2.38e-4)
- CD34: (validated, p 3.94e-4)
- FBXL3: (validated, p 1.07e-5)
- NICN1: (validated, p 7.55e-6)
- LONRF3: (validated, p 4.66e-4)
- FAM219B: (validated, p 3.02e-4)
- CAMK2N1: (validated, p 9.58e-6)
- JAK1: (validated, p 2.87e-4)
- SLC12A7: (validated, p 6.76e-4)
- INVS: (validated, p 6.46e-5)
- EVC: (validated, p 9.99e-4)
- SBDS: (validated, p 6.53e-4)
- MAPK10: (validated, p 2.14e-5)
- PTK2: (validated, p 1.27e-4)
- TSC22D1: (validated, p 2.12e-6)
- ATF7: (validated, p 2.45e-4)
- LRRC17: (potential, p 9.55e-4)
- PIP5K1B: (validated, p 5.42e-5)
- TADA2B: (validated, p 1.31e-5)
- LURAP1L: (validated, p 1.11e-5)
- TAL1: (validated, p 5.94e-4)
- CSRNP1: (validated, p 1.16e-4)
- RASL12: (potential, p 7.09e-5)
- ZNF140: (potential, p 1.28e-4)
- ATG2B: (validated, p 6.91e-4)
- RCHY1: (validated, p 2.18e-5)
- CDHR5 (cadherin related family member 5): (validated, p 3.35e-5)
- GNAQ: (validated, p 2.30e-4)
- ID4: (validated, p 1.13e-5)
- ACO2: (validated, p 3.32e-4)
- ATP6V1E1 (ATPase H+ transporting V1 subunit E1): (validated, p 7.40e-4)
- SMDT1: (validated, p 1.26e-5)
- PLPP3: (validated, p 5.01e-7)
- MYLIP: (validated, p 1.44e-6)
- ZNF433: (validated, p 7.63e-6)
- ZNF571: (potential, p 4.41e-4)
- WDR47 (WD repeat domain 47): (validated, p 6.49e-4)
- FBXO25: (validated, p 2.73e-4)
- PPP1R14A: (potential, p 5.16e-4)
- ZNF45: (validated, p 1.91e-4)
- ZNF607: (validated, p 2.25e-4)
- ASPA: (potential, p 5.07e-4)
- FRY: (validated, p 2.38e-4)
- ACADM: (validated, p 1.48e-4)
- GANC: (potential, p 6.85e-4)
- FBP1: (validated, p 4.11e-5)
- ZNF33B (zinc finger protein 33B): (validated, p 2.77e-5)
- GSTA1 (glutathione S-transferase alpha 1): (potential, p 5.91e-4)
- RAB28: (potential, p 2.87e-4)
- ENPP4: (validated, p 8.91e-4)
- ANGPTL3: (validated, p 4.89e-5)
- PIK3R3 (phosphoinositide-3-kinase regulatory subunit 3): (validated, p 2.04e-4)
- SLC10A5: (potential, p 5.83e-5)
- SLC4A4: (validated, p 2.79e-4)
- MASP1: (validated, p 2.18e-4)
- LRCH1: (validated, p 1.97e-5)
- CFAP68: (validated, p 5.33e-5)
- L2HGDH: (validated, p 1.82e-4)
- STAG1: (validated, p 7.03e-4)
- GLS2: (validated, p 7.78e-6)
- NAA16: (validated, p 4.86e-5)
- REEP1 (receptor accessory protein 1): (validated, p 1.55e-5)
- KIAA1217 (KIAA1217): (validated, p 4.28e-5)
- ABCG1: (validated, p 9.01e-7)
- CTTNBP2NL: (validated, p 2.93e-6)
- TMEM245: (validated, p 6.48e-5)
- TBCEL: (potential, p 6.53e-4)
- GABPA (GA binding protein transcription factor subunit alpha): (validated, p 8.56e-4)
- ZNF264: (potential, p 4.79e-4)
- GDF7: (validated, p 1.14e-4)
- MRPS14: (validated, p 1.13e-4)
- MAPRE2: (validated, p 4.08e-4)
- KLF3: (validated, p 2.98e-4)
- DMGDH (dimethylglycine dehydrogenase): (validated, p 8.83e-4)
- STAT5B (signal transducer and activator of transcription 5B): (validated, p 1.44e-5)
- NOP14: (validated, p 2.55e-4)
- BLMH (bleomycin hydrolase): (validated, p 2.28e-4)
- SOBP: (validated, p 1.01e-4)
